Organism: Mus musculus
Source: MSigDB 2026.2.Mm, Mammalian Phenotype Ontology

Members (83):
Xpo7, Klf3, Rhbdf1, Man2a1, Chordc1, Gt(ROSA)26Sor, Hyal2, Nckap1l, Itgb3, Cfh, Ldha, Slc4a1, Cd47, Bnip3l, Prkab1, Sgpl1, Gprc5c, Ulk1, Slc4a4, Prkg1, Tspo2, Prdx2, Uros, Dck, Lama4,
Smap1, Steap3, Hk1, Rasa3, Add2, Piezo1, Cbfa2t3, Slc20a1, Epb41, E2f4, C1ql4, Abcg5, Mir451a, Nfe2l2, Prdx1, Kitl, Mcm4, Kel, Tspan33, Prkaa1, Mir144, Myb, Spta1, Mgat2, Tpi1,
Tmprss6, Fech, Dmtn, Myo1e, Slc28a1, Slc11a2, Atp4a, Add1, Lig1, Ttc7, Lgmn, Zfp950, Zfpm1, Fbxo7, Nmnat3, Ahsp, Sptb, Lcat, Cd59a, Foxo3, Pfkm, Ank1, Hba-a1, Cd59b, Prkag1,
Epb42, Bpgm, Exoc6, Tiparp, Ggct, Atad5, Pklr, Gpi1

Gene set: MP_RETICULOCYTOSIS
an increase in the number of circulating reticulocytes, which is normally less than 1 per cent of the total number of red blood cells
Exact source: MP:0002640
